# MutLgamma complex

Organism: Canis lupus familiaris
Source: Gene Ontology annotations
Aspect: cellular component
Evidence codes: IEA electronic annotation

A heterodimer involved in the recognition of base-base and small insertion/deletion mismatches. In S. cerevisiae the complex consists of two subunits, Mlh1 and Mlh3.

Genes annotated directly (2):
- MLH3 (mutL homolog 3): part of, IEA
- MLH1 (mutL homolog 1): part of, IEA

Identifier: GO:0097587
Parent terms: is a mismatch repair complex
